# Highly expressed in Monocyte

Organism: Rattus norvegicus
Source: miEAA, Cellular miRNAome Highly expressed mature

microRNAs (10):
- rno-miR-21-5p
- rno-miR-191a-5p
- rno-miR-92a-3p
- rno-miR-423-5p
- rno-miR-181a-5p
- rno-let-7f-5p
- rno-miR-22-3p
- rno-miR-16-5p
- rno-miR-423-3p
- rno-let-7c-5p
